periventricular stratum of r1BL
Mus musculus, Enrichr library Allen Brain Atlas

Set type: genes expressed above or below the brain average in a brain structure
Resource: http://www.brain-map.org/

Up-regulated or higher (301):
Acaca, Acadl, Acly, Acsl1, Adamts2, Adamtsl2, Agap1, Aida, Akr1b1, Alg10, Alg2, Amigo3, Amn1, Apba1, Apc2, Armcx6, As3mt, Asb4, Asl, Atic, Atp11a, Atp6v1g1, Avl9, B3gat3, Batf,
Bbs5, Bcam, Bcap31, Bean1, C16ORF58, C21ORF2, C5ORF15, Cacna1b, Cacybp, Calcb, Calcr, Carmil3, Casp9, Cbfb, Ccdc158, Ccdc51, Cct4, Cd151, Cda, Cdh22, Cds2, Cep164, Cep170, Cept1, Cfl2,
Cgref1, Chrna1, Chrnb3, Clcn5, Cldn23, Clec12b, Coasy, Copg2, Coro2a, Cpne1, Crat, Crip3, Dad1, Dbh, Dcun1d5, Ddc, Degs1, Dgcr2, Dguok, Dnaaf10, Dnpep, Dock11, E4f1, Ebpl, Eef1e1,
Egflam, Ehd4, Eif3f, Emx2, En1, Eya2, Fam149a, Fancm, Fdft1, Fen1, Fgfr1, Fgfr3, Fignl1, Flt3l, Foxj3, Fstl5, Fyttd1, Gadd45gip1, Gal, Galm, Ghrl, Glra2, Gpc5, Gpx3, Grem2,
Gsdme, Gsto1, Gtf2e1, H13, Hcfc1r1, Hcrtr1, Hdac6, Heatr5a, Hectd3, Hsdl1, Idh1, Igsf5, Impg1, Irx4, Ism1, Isyna1, Itfg2, Itga8, Itpkc, Jag2, Kcna7, Kcnj1, Kdelr2, Kdm5d, KIAA0430,
KIAA1024L, Kif3a, Klhl38, Lancl3, Larp4, Lgr4, Lims1, Lrrc46, Lrrc58, Lrrtm2, Lrsam1, Lsm5, Maoa, Map3k2, Marchf8, Mavs, Mcam, Mcrip1, Mettl16, Mettl27, Mif, Mkrn3, Mnx1, Mospd2, Mrgpre,
Mrpl10, Mrpl33, Mrpl41, Mrpl9, Mvd, Nae1, Naglu, Nanos3, Ncam1, Nenf, Ngfr, Nhlh2, Nit2, Nme2, Npas1, Nsdhl, Nsmaf, Nt5c1a, Nup205, Nynrin, Onecut1, Osgin2, Ostc, Ovgp1, P2ry13,
Pafah1b3, Panx1, Papss1, Pcbd1, Pcdhgc4, Pcgf5, Pdcd6ip, Pdcl3, Peg10, Pfdn4, Pgd, Pgm1, Pgpep1l, Pgrmc2, Phox2a, Pigp, Plcd1, Plekhn1, Plin2, Plpp4, Pm20d1, Rpa2, Ppef1, Ppil3, Ppp2r2d,
Prdx1, Prkar2a, Prkn, Psmb1, Psme2, Ptgr2, Ptk6, Ptov1, Ptpn11, Tns1, Rab33b, Rac3, Rbms3, Rcan3, Rgs17, Rida, Rimklb, Rlim, Rpl37a, Rps18, Rraga, S100a10, S100a13, S100a8, S100a9,
Sall1, Sc5d, Scgb3a1, Scml4, Scrib, Scrt2, Sec23a, Sec24b, Septin2, Sfxn1, Sfxn4, Slc10a4, Slc18a2, Slc18a3, Slc1a4, Slc23a3, Slc31a1, Slc35e3, Sat2, Slc6a2, Slc7a1, Smad9, Sncg, Snx30, Snx6,
Sod1, Sostdc1, Spaca3, Specc1l, Srsf1, Stbd1, Stx17, Susd3, Sytl1, T, Taf4, Taf5, Tbc1d9b, Tecta, Tff3, Tgfbr2, Tmeff1, Tmem39a, Tmem61, Tmx3, Tnks, Tonsl, Trappc4, Trim36, Trim7,
Trmt112, Tspan12, Tspan6, Ttc23l, Ttc9c, Tyr, Tysnd1, Ube2v2, Ubfd1, Ubxn4, Ugt1a6a, Unc5cl, Usp14, Usp34, Usp39, Usp5, Usp9x, Vamp4, Vat1, Vegfd, Wdr11, Whamm, Wipi2, Wnt2, Yipf2,
Zfp512

Down-regulated or lower (300):
Tsga13, Cripto, Slc25a34, UGT1A3, Tmprss11f, Rspo4, Sgce, Anpep, Mkrn1, Mab21l3, Prss23, Pou4f3, Nop16, Il34, Klhl31, Mfap2, Pip, ZNF613, ZNF616, Ninj2, Casp8ap2, Gngt1, Gdf2, Atf7ip2, Sertad3,
Slc12a4, Cldn6, Rab27a, Ifit1bl2, Slc14a2, Dnase2a, Ncaph, Zbtb8b, Cpa1, Fancd2, Gprasp3, Lrrc40, Adm, Plxnc1, Il2rb, Mpzl2, Olah, Il18, Smtn, Or51b6, Hs1bp3, Med6, Trp53rkb, Slc44a3, Mgst1,
Hivep2, Or5i1, Rangrf, Wipf1, Plscr1, Nfu1, Hoxc12, Arg1, Amn, Lcn8, Frzb, Tent5d, Ltf, Rad51ap1, Med7, TAS2R40, Ciao3, TAS2R41, Hk3, Fbxo6, Adam20, Dscam, Zdhhc12, Cwc15, Atp8b3,
Bcl7c, Prelid2, Sytl4, Epsti1, Tmem144, Mgat1, Or10p1, Tnfaip8l1, Boll, Gin1, Gsdma, UGT2B7, Acot8, Kcnh6, Izumo1r, Peli1, Tmem181a, Cyb5r2, Barhl1, Sdhaf4, Dmbt1, Crp, Gpr15, Svbp, Syngr4, Adamts13,
Aqp7, Cryz, Eepd1, Gnrhr, Gda, Sycp3, Retn, Rad9b, Polr3f, Hgfac, Adgrg6, Marchf1, Cxcl10, Pigw, OR7C1, Osbpl1a, Trpm6, Nadsyn1, C10ORF82, OR2T8, Dhrs7c, Rnf2, Lhx6, Mbl2, Tmprss11e,
Slc6a19, Or51d1, Xrcc4, Lyg1, Maml3, Nxnl1, Angpt2, Ube2w, Fgf5, Ticam1, Mcm3, Rbm39, Sfxn2, Slc66a1, Gpx8, Dpt, Myom3, Mybpc2, OR11L1, Terb1, Gpat2, ZNF267, C2, Ap4m1, Tmem245,
Krt7, Pdgfd, Cdca7, Efcab6, L3mbtl3, Ung, Evpl, Lair1, Ikzf4, Mical2, Dctpp1, Nemp1, Lect2, Dennd10, Ppef2, Aup1, Isx, Fbp2, Derl2, Tlr6, Tktl2, C19ORF25, Clca1, Kremen2, Zbtb33,
Inmt, Mei1, Grap2, Zdhhc4, Oxgr1, Cinp, C1ORF100, Nlrx1, Eif4ebp2, Eddm3b, Slc47a1, Habp2, Depdc1b, Cry1, LOC101929327, Zfp346, Surf6, Bnip2, Plpp2, Parp9, Nxph2, Asb2, Ptpn7, Clec4a2, Slc25a32,
Cnga1, Or4d5, Icam2, Cwf19l1, Ly6g5c, Zcchc9, C1ORF54, Serpinc1, Ebp, Trib3, Rnf185, Rcn3, Foxh1, C12ORF73, Dcxr, DEFB116, Hacd4, Ttc8, Scgb3a2, Egfl6, Zscan20, Tcl1, Fmo1, Eps8l2, Hsd3b7,
Mmp21, Eef2kmt, Elp4, Hrh4, Plek2, Tmem179b, Cd5, Unc93a, Tmem79, Cldn19, Cd96, Chst9, Or4e2, Uhrf1, C14ORF79, Napepld, Pdc, Slc33a2, Smyd1, Cdc25c, Ehd2, C19ORF67, Aadac, Krt15, Alg3,
Zdhhc6, UGT2B10, Scn3a, Pkn2, Col22a1, Sh3yl1, Mki67, Rbm4b, Sectm1b, Ccnb1, Cd320, Tex28, Emcn, C11ORF94, Peli3, Ccn4, Tas2r146-ps1, Gnmt, Cxcl13, Alpi, Pigh, Rp1l1, Yipf7, Duoxa1, Alx1,
Gtf2e2, Crip1, Sqor, Reg3g, Matn4, Wbp2nl, Mpg, Otoa, Aadat, Zmat5, Tap2, TAS2R13, Vps16, Xrcc2, Kif2c, Dera, Gbp7, Cdc42ep2, Clic5, Dlgap1, Lrr1, Mettl22, Pou4f2, Mtbp
